neuron migration
Caenorhabditis elegans, Gene Ontology annotations

The characteristic movement of an immature neuron from germinal zones to specific positions where they will reside as they mature.

Identifier: GO:0001764
Synonyms: neuron chemotaxis; neuronal migration
Parent terms: is a cell migration; part of generation of neurons
Child terms with annotated genes: motor neuron migration (8); interneuron migration (7); sensory neuron migration (6)
Aspect: biological process
Evidence codes: IBA biological aspect of ancestor; IEA electronic annotation; IGI genetic interaction; IMP mutant phenotype

Genes annotated directly (38):
- epi-1 (Laminin-like protein epi-1): involved in, IMP PMID:9475729
- slt-1 (Slit homolog 1 protein): involved in, IMP PMID:11604136; IEA
- eor-1 (C2H2-type domain-containing protein;Zinc finger protein): involved in, IMP PMID:15355793
- cam-1 (Tyrosine-protein kinase receptor cam-1): involved in, IMP (results in movement of CAN; happens during embryo development ending in birth or egg hatching) PMID:18622031
- mig-5 (Segment polarity protein dishevelled homolog mig-5): involved in, IMP PMID:16899238
- unc-40 (Netrin receptor unc-40): involved in, IMP (occurs in AQR; occurs in PQR) PMID:23051647; IBA
- cle-1 (Collagen alpha-1(XVIII) chain;Endostatin domain-containing protein;Fibronectin type-III domain-containing protein): involved in, IMP PMID:11257122
- mom-2 (Protein mom-2): involved in, IGI with egl-20, cwn-2 (results in movement of CAN; happens during embryo development ending in birth or egg hatching) PMID:18622031
- mig-21 (Abnormal cell migration protein 21): involved in, IMP (occurs in QL; occurs in QR) PMID:23051647
- pix-1 (SH3 domain-containing protein): involved in, IGI with mig-2 PMID:21686119; IGI with unc-73 PMID:21686119; IMP PMID:21686119
- unc-39 (Homeobox protein unc-39): involved in, IMP PMID:15282156; IMP PMID:2361334
- tbx-2 (T-box protein 2): involved in, IMP PMID:18505863
- vab-8 (Kinesin-like protein vab-8): involved in, IMP PMID:2361334
- kal-1 (WAP-type 'four-disulfide core): involved in, IMP PMID:16677626
- egl-46 (Transcription factor egl-46): involved in, IMP PMID:11274062
- mig-2 (Ras-related C3 botulinum toxin substrate 1;Signal recognition particle protein): involved in, IGI with ced-10 PMID:16204220; IGI with rac-2 PMID:16204220; IMP PMID:16204220; IMP PMID:2361334
- cwn-1 (Protein Wnt-1): involved in, IGI with egl-20, cwn-2 (results in movement of CAN; happens during embryo development ending in birth or egg hatching) PMID:18622031; IGI with egl-20, cwn-2, lin-44 (results in movement of CAN; happens during embryo development ending in birth or egg hatching) PMID:18622031; IGI with cwn-2, cfz-2 (happens during embryo development ending in birth or egg hatching; results in movement of CAN) PMID:18622031; IMP (results in movement of CAN; happens during embryo development ending in birth or egg hatching) PMID:18622031
- lin-44 (Abnormal cell lineage protein 44): involved in, IGI with egl-20, cwn-1, cwn-2 (results in movement of CAN; happens during embryo development ending in birth or egg hatching) PMID:18622031
- ceh-10 (Homeobox protein ceh-10): involved in, IMP PMID:2361334; IMP PMID:9475729
- hlh-14 (Helix-loop-helix protein 14): involved in, IMP PMID:14627726
- gpn-1 (GlyPicaN): involved in, IGI with sdn-1 PMID:16677626; IMP PMID:16677626
- ina-1 (Integrin alpha ina-1): involved in, IMP PMID:9247263
- rin-1 (Protein kinase domain-containing protein;Protein sprint;Rab-GAP TBC domain-containing protein;SH2 domain-containing protein;TLDc domain-containing protein;VPS9 domain-containing protein): involved in, IMP PMID:23900541
- rac-2 (Ras-related protein rac-2): involved in, IGI with ced-10 PMID:16204220; IGI with mig-2 PMID:16204220; IEA
- cwn-2 (Protein Wnt-2): involved in, IGI with cfz-2 (happens during embryo development ending in birth or egg hatching; results in movement of CAN) PMID:18622031; IGI with egl-20, cfz-2 (happens during embryo development ending in birth or egg hatching; results in movement of CAN) PMID:18622031; IGI with egl-20, cwn-1 (results in movement of CAN; happens during embryo development ending in birth or egg hatching) PMID:18622031; IGI with egl-20, cwn-1, lin-44 (results in movement of CAN; happens during embryo development ending in birth or egg hatching) PMID:18622031; 3 more
- mig-10 (Abnormal cell migration protein 10): involved in, IMP (occurs in ALM) PMID:23022657; IMP PMID:2361334
- ham-1 (Stork-head box protein ham-1): involved in, IMP PMID:3200316
- mom-5 (Protein mom-5): involved in, IGI with cfz-2 (happens during embryo development ending in birth or egg hatching; results in movement of CAN) PMID:18622031
- C34F6.10 (Fibronectin type-III domain-containing protein): involved in, IBA
- abi-1 (SH3 domain-containing protein): involved in, IMP PMID:19168673; IMP (occurs in ALM) PMID:23022657; IBA
- ced-10 (Ras-related protein ced-10): involved in, IGI with mig-2 PMID:16204220; IGI with rac-2 PMID:16204220; IEA
- wve-1 (WH2 domain-containing protein;Wiskott-Aldrich syndrome protein family member): involved in, IMP PMID:15280232
- sax-3 (Protein sax-3): involved in, IMP PMID:11604136
- cfz-2 (Frizzled-2): involved in, IGI with mom-5 (results in movement of CAN; happens during embryo development ending in birth or egg hatching) PMID:18622031; IGI with egl-20, cwn-2, cwn-1, cwn-2 (happens during embryo development ending in birth or egg hatching; results in movement of CAN) PMID:18622031
- egl-20 (Protein Wnt): involved in, IGI with cwn-1, cwn-2 (results in movement of CAN; happens during embryo development ending in birth or egg hatching) PMID:18622031; IGI with cwn-1, cwn-2, lin-44 (results in movement of CAN; happens during embryo development ending in birth or egg hatching) PMID:18622031; IGI with cwn-2, cfz-2 (happens during embryo development ending in birth or egg hatching; results in movement of CAN) PMID:18622031; IGI with cwn-2, mom-2 (results in movement of CAN; happens during embryo development ending in birth or egg hatching) PMID:18622031
- hch-1 (Zinc metalloproteinase nas-34): involved in, IMP PMID:8861940
- egl-5 (Homeobox protein egl-5): involved in, IMP PMID:18505863
- nid-1 (Nidogen): involved in, IMP PMID:10753123

Further genes annotated to more specific terms (1):
- lin-18 (Inactive tyrosine-protein kinase RYK)
